Phenotype: decreased histone H3-K4 methylation during vegetative growth
Species: Schizosaccharomyces pombe
Database: PomBase single-locus phenotype annotations
Description: A cellular process phenotype observed in the vegetative growth phase of the life cycle in which methylation of lysine at position 4 of histone H3 occurs to a lower extent than normal.
Identifier: FYPO:0002366
Synonyms: decreased histone H3 K4 methylation during vegetative growth; decreased histone H3K4me during vegetative growth; decreased histone lysine H3 K4 methylation during vegetative growth; reduced histone H3-K4 methylation during vegetative growth
Parent terms: is a decreased histone methylation during vegetative growth
Child terms with annotated genes: decreased histone H3-K4 dimethylation during vegetative growth (3); decreased histone H3-K4 trimethylation during vegetative growth (5)

Genes whose perturbation gives this phenotype (2):
- set1 (histone H3-K4 methyltransferase Set1): set1-RRM1delta (fusion_or_chimera, Knockdown, Western blot assay) PMID:25356590; set1-delta-RRM-motif (unknown, Not assayed or wild type, Western blot assay) PMID:12193658
- swd2 (Set1C complex subunit Swd2.1): swd2delta (deletion, Western blot assay) PMID:25356590

Further genes annotated to more specific terms (5):
- lid2 (Lid2 complex histone demethylase subunit Lid2)
- ash2 (Set1C complex and Lid2 complex subunit Ash2-trithorax family)
- spt5 (DSIF transcription elongation factor complex subunit Spt5)
- spt6 (transcription elongation factor Spt6)
- sam1 (S-adenosylmethionine synthetase)
